Organism: Homo sapiens
Source: Harmonizome dataset Biocarta Pathways
Set type: pathway
Association: protein-pathway associations from curated pathways
Measurement: association by literature curation

Genes (24):
- AKT1 (AKT serine/threonine kinase 1)
- EIF4A1 (eukaryotic translation initiation factor 4A1)
- EIF4E (eukaryotic translation initiation factor 4E)
- EIF4EBP1 (eukaryotic translation initiation factor 4E binding protein 1)
- EIF4G1 (eukaryotic translation initiation factor 4 gamma 1)
- GH1 (growth hormone 1)
- GHR (growth hormone receptor)
- IRS1 (insulin receptor substrate 1)
- MAPK1 (mitogen-activated protein kinase 1)
- MAPK14 (mitogen-activated protein kinase 14)
- MAPK3 (mitogen-activated protein kinase 3)
- MKNK1 (MAPK interacting serine/threonine kinase 1)
- MTOR (mechanistic target of rapamycin kinase)
- PABPC1 (poly(A) binding protein cytoplasmic 1)
- PDK2 (pyruvate dehydrogenase kinase 2)
- PDPK1 (3-phosphoinositide dependent protein kinase 1)
- PIK3CA (phosphatidylinositol-4,5-bisphosphate 3-kinase catalytic subunit alpha)
- PIK3R1 (phosphoinositide-3-kinase regulatory subunit 1)
- PPP2CA (protein phosphatase 2 catalytic subunit alpha)
- PRKCA (protein kinase C alpha)
- PRKCB (protein kinase C beta)
- PSMC4 (proteasome 26S subunit, ATPase 4)
- PTEN (phosphatase and tensin homolog)
- RPS6KB1 (ribosomal protein S6 kinase B1)

Gene list: regulation of eif-4e and p70s6 kinase
